# ZR7530

Organism: Homo sapiens
Source: Harmonizome dataset CCLE Cell Line Gene Mutation Profiles
Set type: cell line
Association: gene-cell line associations by mutation of gene in cell line
Measurement: gene mutation by hybrid capture sequencing

Genes (123):
ACACA ADAM17 ADAM28 ADGRG4 AKAP9 ALS2 ATR ATRX BCR BMP4 BRCA2 CACNA1F CDC42BPA CDH1 CEP43 CHIC2 CLK1 CLP1 CLTCL1 CNTN6 COQ8A CSNK1A1L CSPG4 CXCL9 CYLD
DACH1 DICER1 DYRK1A EDN1 EIF2AK2 EIF2AK3 EPHA5 EPHA6 EPS15 ERCC3 FBN1 FGFR3 FLI1 FLNA FMN2 FOXP1 GPHN GRIA3 GSDME GUCY2C GUCY2F HDAC6 HIF1A ILK INHBA
ITGA5 ITPR2 KAT6B KLK7 KMT2C MAF MAML3 MAP3K1 MAP3K14 MAP3K20 MCM3AP-AS1 MGA MLH1 MSH3 N4BP2 NCAM1 NCOA3 NDE1 NEDD9 NEK1 NEK3 NFIA NLRP3 NOTCH2 NPR1
NUDT10 NUMA1 NUP214 PAPPA PAX3 PDK4 PGR PIGU PIK3C2G PIP4K2B PKHD1 POMK PRKD3 PRKDC PTK2 PTK6 PTPN11 RAD51 RANBP9 RAPGEF2 RASGRF1 RBL1 RECQL4 RET RHPN2
ROBO1 ROCK2 ROS1 RPS6KA5 RPS6KC1 RPS6KL1 SIRAL2 SIRT1 SMURF2 SPTAN1 STAT5B STK31 SULF2 TCERG1L TEC TMEM123 TMPRSS2 TNNI3K TRIM37 TSC2 TTN UBE3B ULK4
